Organism: Rattus norvegicus
Source: Gene Ontology annotations
Aspect: molecular function
Evidence codes: IBA biological aspect of ancestor; IEA electronic annotation; ISO sequence orthology; ISS sequence or structural similarity

Genes annotated directly (4):
- Foxo3 (forkhead box O3): enables, IEA; ISO
- Tfam: enables, IBA; IEA; ISO
- Tfb1m: enables, IBA
- Tfb2m: enables, ISS; IBA; IEA; ISO

GO term: mitochondrial transcription factor activity
Interacting with the mitochondrial promoter DNA to modulate transcription by the mitochondrial RNA polymerase.
Identifier: GO:0034246
Synonyms: mitochondrial polymerase transcription factor activity; mitochondrial RNA polymerase binding promoter specificity activity; mitochondrial RNA polymerase core promoter proximal region sequence-specific DNA binding transcription factor activity; mitochondrial RNA polymerase core promoter sequence-specific DNA binding transcription factor activity; mitochondrial RNA polymerase transcription factor activity, sequence-specific DNA binding; mitochondrial sequence-specific DNA binding transcription factor activity
Parent terms: is a transcription regulator activity
